Organism: Homo sapiens
Source: GTRD 20.06 (part 6 of 8)
Method: at least one ChIP-seq meta-cluster of the factor in the promoter, -1000 to +100 bp from the transcription start site

Bound genes, continued:
LENG1, SF3B3, ARPC3, MAFK, PSMC3IP, ESRRG, AC079174.1, SLC25A22, LRRC52-AS1, MIR3135A, RN7SKP134, RAB39B, RNU6-938P, ENSG00000260774, GUCA2A, RNF19A, DNAI1, MVK, LOC124905951, ENSG00000224579, CDH15, CPT1A, LRRC42, LOC105371899, EFR3B,
PLIN2, ENSG00000248461, KARS1, NCOA1, ENSG00000259717, ENSG00000260669, ENSG00000230098, ZNF317, RPL36A-HNRNPH2, AL161937.1, NRARP, IL13RA2, FAM169A, LRP3, MHENCR, INCA1, MST1, ENSG00000264668, PWP2, ENSG00000196605, TMEM40, SP110, MIR1206, ZFAS1, ARFGAP1,
ENSG00000237054, DEPDC1, GTF2H2C, LUC7L, GPHRA, SSR4P1, NHEJ1, NSMAF, AC074032.1, PHF6, ENSG00000264538, PLAA, AC010487.3, CARMIL1, BCAS3, ENSG00000225039, SLC9B2, SMG7-AS1, ENSG00000220804, TM9SF3, MIGA1, PMVK, UBA52, KIFC1, KLRC2,
RNA5SP101, ACKR2, FRMD4A, TLL2, ENSG00000232504, MPDZ, ZNF345, ENSG00000280242, EFCAB14-AS1, ENSG00000228323, ERMN, EPB41L4B, IQUB, PARAIL, TMEM245, ZKSCAN3, DUSP2, RNF207, PDE7B-AS1, LOC124904917, GRIN3B, FAH, MAP3K1, FBRSL1, ENSG00000235629,
PRRG2, SOX10, NAB1, ACSL3, AL136298.1, LRWD1, ENTPD1-AS1, NMU, DNAJB14, BSN-DT, HERPUD1, ZBED2, DIP2A, ENSG00000228481, AL136164.4, WDR75, CEND1, ENSG00000234026, GPC2, ENSG00000258793, LINC00652, TAF1C, AC084809.1, YAP1-DT, ENSG00000165121,
MCM6, SESN2, CTNNBIP1, TMEM74, SENP1, DEPDC5, TTF1, ENSG00000277986, TOP2B, ANKRD46, CNGB1, CDH12, UBXN8, ENTPD4, IGSF8, LINC01072, THBS3-AS1, ANKRD23, ENSG00000253434, PRDX3, ENSG00000188365, DNAJA1, LINC02280, ENSG00000254779, LOC124901619,
CPNE4, P2RX4, MR1, ENSG00000258186, TDRD3, CDC26, KBTBD2, ENSG00000234476, MMP25, CNIH2, ASL, CLTA, AC025287.2, ENSG00000233008, FAM86B3P, VSIG10L, NOTCH2, ENSG00000261423, LINC01640, MRAS, NBPF9, CNTNAP3, KLHL4, SH3KBP1, RNU4-25P,
FOSL2, RPL37A, SLC33A1, MTA2, KIAA1671-AS1, ENSG00000260475, ACTN3, CLIP4, ADAMTS9, TSPYL5, ECI1-AS1, PFKFB3, SNX2, MMP10, ENSG00000249085, ENSG00000238018, DDX24, RNASEH1P1, ADSL, ENSG00000279592, MTA3, CSH2, SAP30, ZNF696, AC074286.1,
PGM5P2, CLSTN3, AGK-DT, SNORA25, CCDC148, NOL11, RN7SL521P, RNU4-1, LRP4-AS1, ABHD11, PRR11, NDUFB7, ENSG00000213026, SRSF10, CATIP-AS1, AC106791.2, LOC124907878, ZNF682, RBM4, RNPC3-DT, AC123786.1, AP001267.4, ENSG00000270024, PTGFRN, STT3A-AS1,
SLC39A9, LSM4, KRT6A, NRDC, YBEY, VAX2, BRINP3-DT, TPRXL, BYSL, PHYHIP, G0S2, IL1B, MARCHF3, ARFGEF2, AC243965.2, NAAA, RIPPLY1, ENSG00000245694, ENSG00000167807, AGAP1-IT1, ALKBH4, H2AC4, PRKAA2, PIN1, POLR1B,
BCAP29, ENSG00000270798, TRAF5, TENT5C, ARID4B, RAB7A, SRGAP1, PITPNB, REX1BD, ENSG00000213032, LINC01537, SRA1, MIR4676, PROX1-AS1, ENSG00000227817, WEE1, EPHX1, YAP1, YRDC, PRKCQ-AS1, ENSG00000258465, H3C1, TENT2, HSD17B11, DNAJC27,
CFAP96, BTK, RPL27A, GRIK1-AS3, AC022509.4, LINC01551, FHL1, CSNK2A2, POGLUT3, PPP1R26, NDUFS1, RCAN2-DT, HNRNPL, TARBP1, ZNF280D, STPG3-AS1, PLEKHG4B, GAK, ENSG00000267334, CDK15, LINC02742, ZNF738, GDF6, SIX5, HEMK2,
ZFP2, NARF-AS2, ENSG00000228667, ENSG00000255292, PPP2R5E, MAGED1, SLC5A6, ZNF256, NICOL1, NEIL1, TUBB2A, AC018553.2, IRX5, AL023806.1, SRSF7, ENSG00000258993, MRPS30, AC048341.2, NKD2, SUPT4H1, LEPR, LINC02166, DMAP1, DCLRE1A, GPM6B,
ITFG2-AS1, DNAJC11, EEA1, MRGPRX4, RECK, MYO19, MED12L, SACK1E, PLS3, L3MBTL1, TMEM183AP2, GAMT, RSPH1-DT, EGFLAM-AS2, LIMA1, GABPB2, CRYBG1, ENSG00000263370, ZNF776, DSE, ENSG00000270729, ENSG00000272476, TRIM59-IFT80, XPO6, ENSG00000256717,
LINC02547, FBXO22, UBB, USF2, PITPNC1, AC010261.1, SUGT1P4-STRA6LP, ENSG00000276141, MITD1, LINC01336, HDAC10, NHERF2, RPL10P15, AP003059.2, MKRN3, AL035420.3, KLHL6-AS1, STARD7, CNDP1, TMEM92, RN7SL525P, CCDC126, DDX42, UBXN2A, ENSG00000269968,
CPSF6, AC093249.2, LINC01679, RPL4P6, MDGA1, DHX58, RNU6-1145P, DSCC1, ENSG00000256222, RN7SKP91, ZNF850-DT, EIF4E3, RNU2-2, ENSG00000259720, EMX2, SLIT1, SHCBP1, ENSG00000231584, CDKL5, LTB4R, ETFA, ENSG00000180015, MIR130AHG, PAK1, RNA5S17,
IFT25, DBI, SMURF2, ANKRD50, ENSG00000254706, TP53I11, CELSR3, VMP1, ENSG00000242154, SLC35A3, CTSE, PRND, AC025280.1, REXO5, MRS2, ARF6, ERI1, RPS24, CACNG2, POLR2J, SMARCAL1, ENSG00000270344, METTL22, RN7SL30P, SLC31A1,
GPCPD1, NFE2, GPD1, EVI2B, ENSG00000241907, ENSG00000239569, F2RL1, WTAP, NR2C2AP, MIR6515, AC010976.1, ARHGAP4, BTBD2, CFAP43, ENSG00000251215, HS3ST2, RRN3, WDR12, MIR378D2HG, ZNF93, ADGRL1, SRPRA, PSMB5, NLGN1, KCNJ1,
MIR615, HSD52, STK16, AC015911.2, SLC12A4, SHOX2, ATP5MC3, ABTB1, HELB, LINC02803, RIPOR3, WBP11, RN7SKP235, ZMYM3, VPS35, RNU6-363P, GNL2, AL049869.2, AP001922.3, MANEAL, CYC1, PINX1, ZBTB7B, ZNF674, RANBP6,
SLC6A8, ENSG00000228782, RPS6KA2-IT1, WNT3, RTCA, ENSG00000232725, EP300, MED18, DGKA, DENND3, PPA2, LINC00885, C1orf50, RALY, FOXJ1, PRH1, TTPA, AP001432.1, PARN, ICAM3, ENSG00000258653, SLC2A10, ENSG00000175170, MMP24OS, SSH3,
PIGM, ESCO1, ENSG00000272374, STIM1-AS1, BLOC1S4, AC100793.2, PPP4C, TNFRSF19, LINC02346, EMX2OS, GPR17, EFNA3, ZNF775-AS1, MIR219A2HG, GLE1, TTLL11-IT1, PIGF, ENSG00000279183, NHSL1, PSMA1, GET3, TTK, AC087388.1, CNTNAP1, ZSCAN20,
AC078802.1, CETN3-AS1, AC073046.1, NECTIN4, MTMR11, TMED2, ENSG00000236527, TADA1, MLH3, IZUMO4, ENSG00000230739, AF107885.2, SYT11, C12orf75-AS1, ENSG00000283515, AC026401.2, IFT81, MIR17HG, AGA, ABLIM3, FAAP24, SCARF1, PIF1, ZMYND15, ENSG00000282827,
LINC00536, PRKDC, DGCR2, BHLHE40, PIRAT1, CREB1, AC092279.1, POLR3GL, ENSG00000267530, NANOG, AL807757.1, LRIG3, CD109, PLA2G15, VASH2, AXIN1, DNAJC21, KIF5B, TRIM9, ARPC4-TTLL3, TK2, ACP1, REEP6, TFAP2A, ZFYVE21,
ENSG00000280828, RNF146, HHATL, AC011483.1, ZNF121, ABCB1, RELN, ACY3, MUSK, USP47, NANP, CAMK2D, ZNF133, ANGPT2, AC010328.1, AL359711.2, EIF4EBP3, NLRP12, ZHX2, KDM8, MIR548H2, SORBS3, NUP210, RPL17P26, ALDH6A1,
NCF4, RNA5SP204, RPL35A, MNMIP1, ZNF165, TMEM60, MAGIX, ENSG00000238221, DENND4A, CCDC146-AS1, NEURL1-AS1, DMXL2, TMEM120B, ISL2, EIF2S2, RAI14, RDH10, BBC3, ENSG00000273129, ENSG00000259943, PHLDB2, ENSG00000232342, ENSG00000232412, WNK3, AC025437.5,
WDR27, PTGDR, FGF18, ESAM-AS1, MED13L, RFC1, PPP4R3B, MIR507, ULK1, AC012150.1, CFAP70, ENSG00000252850, OARD1, CTBP2, PEX1, AAAS, AIP, CRYM, C11orf65, ATAD2, CCT2, MIR933, ZFX, NUP133, ZNF726,
ENSG00000250692, ATP5ME, GTPBP4, LINC01275, AC019211.1, ABRAXAS2, ENSG00000277142, EEF1B2, PITPNM1, MKLN1, RNU1-19P, RBMS3, LINC01503, DELE1, ENSG00000254483, AC009486.1, ESYT3, TMX3, SLC35D4, LOC105370764, PPIG, ENSG00000266969, SNHG32, ZBTB47, TBXAS1,
TLCD4, STX3, EPHX3, NLRP14, ENSG00000259632, SLC4A3, SNORD3D, EPB42, MORF4L1, RPL41, LMF2, FAM117A, ENTPD3-AS1, CARHSP1-DT, FAM216A, LINC02889, YWHAB, EXOC3L4, HSPA1L, MMP15, PNMT, ENSG00000272801, ABHD1, LINC02735, TIGAR,
MYO1C, AP006621.1, RPL32, AL359555.1, ENSG00000228111, RBM47, ENSG00000227398, MAFG, RAB40C, ZC3H15, OSBPL3, SUCO, SYNE4, RNVU1-6, POLR1F, LCDR, ARPP19, NDUFA10, TNIK, AP3D1, SYF2, ARHGEF40, AC034102.6, ZNF501, WBP1,
TTC33, NOMO2, AC253536.6, PCDH17, AL035541.1, CAPN1, SCYL1, NR2F1-AS1, DNAJC14, BTBD19, C6orf62, LOC124903257, TMED8, THRAP3, ZNF521, MICAL2, KNOP1, GAL3ST4, KDF1, ENSG00000225720, SCCPDH, GUSBP1, CCT8, WNT7B, TBC1D16,
AL137798.1, TMEM72, MINK1, HYCC2, LINC02056, TSPYL4, AL391069.1, AFP, COPS8, CDKAL1, ENSG00000224448, IKZF2, ENSG00000255145, TMEM234, SELENOK, NUP85, VPS35L, NPIPB2, UHMK1, CCR1, DEFB124, AC103724.3, TRIM16L, TSPAN15, NPLOC4,
RPL14, BMP8B, AC008280.3, EIF1B, AL391262.1, HDAC1, IL6ST-DT, NUS1, TTC28-AS1, LRCH1, ENSG00000257718, RUNDC1, SYCE2, BEND6, ZNF84-DT, TEDC2-AS1, MAST4, RNF135, PRKCZ, GALNT13, SAT1, AL162741.1, TMEM91, ENSG00000237137, C8orf48,
UBXN7-AS1, AC131235.3, MAP3K7CL, AL035658.1, STARD3, ENSG00000277013, CACNA1A, ARHGAP22, CLMAT3, SLC39A14, ENSG00000245468, HSD17B1, ENSG00000224086, AC019257.2, SGSM1, DENND1C, SLC12A7, G3BP2, PPP6C, DTNBP1, ENSG00000226519, PPP1R10, AL359502.1, DNAH3, SYMPK,
SIGIRR, AP000432.1, NKAP, KRT15, KIF27, RPS15AP11, NUDCD3, ENSG00000240995, DIXDC1, ENSG00000267178, GAS1RR, DGUOK, MIR3180-4, SWAP70, UBN1, DLG1, ENSG00000261575, ATP13A5, PPP5D1P, ANK2, LOC101928525, TMEM33, TMEM42, BRSK1, ST13,
LOC100507250, RPAP2, AK9, LINC01767, ENSG00000279986, N4BP1, ENSG00000255513, PRKD1, AL138995.1, STARD6, GPR4, MIR4495, KIF16B, SLC16A6, OAS2, GLIPR1L2, HSPH1, RPA3, OXR1, UQCC5, KCNQ3, OTUB1, ENSG00000224358, AL683887.1, NDUFAF6,
RBPJ, SNORD18C, CLMB, ENSG00000260714, F12, LIN9, BEGAIN, PA2G4, MIMS2, AL513211.1, SNIP1, BCAS2, ADGRE5, KDELR1, ALG1L9P, UCA1, ZNF529-AS1, PRKD2, PRSS8, SSR3, ZNF320, PLA2G4C, ZDHHC4, RNF187, ENSG00000266891,
CBLL1-AS1, SCIRT, ZSWIM9, TMEM219, MICOS10-DT, HNRNPA2B1, KIFC3, WDR74, SNX18, MXD4, TAB2, ABCC5, P2RX1, LOC101927769, ENSG00000235045, PRRX1, NT5C3A, MTRFR, SPICE1, DDX10, UFD1-AS1, ZNF592, MIR1249, TASOR2, DYNC2LI1,
SACK1F, ERCC6L2, ZC3H7B, ENSG00000265428, ZNF768, SPIRE2, CTTNBP2NL, FNDC3A, ENSG00000234784, AL590440.1, ANAPC1, PAQR8, AL589642.2, PTPN9, SMIM20, SLC2A1-DT, AGPAT2, SORL1, WAS, HS6ST1, ENSG00000259340, AC011511.3, PHLPP1, MRPL58, AVPR2,
SNORA37, SYNGR4, IGF2BP1, FKTN, MAP3K2, PIAS3, NHLRC2, TRAPPC1, STXBP1, SAXO5, GSTM1, ENSG00000254860, LOC100288637, LINC01635, LSM5, SDCBP2, RPL31P4, ADCY7, AL034374.1, MTND2P33, SCYL2, ENSG00000248122, PPP1R1C, MRPL57P3, TFB1M,
GGPS1, MORN5, CDC20B, ACSL4, TOMM22, SNORA74D, DNAAF9, ENSG00000261717, CNOT2, THEM6, C5orf47, MTR, PCIF1, ENSG00000277466, ENSG00000233751, ALDH1A3-AS1, PYCR3, RNF121, NBDY, RAG1, CKAP5, CCL24, SETD1B, AP005264.4, MIR3185,
OSTC, RRAS2, FUCA1, GTPBP6, ENSG00000243495, ENSG00000224436, PGLS, AC011472.3, ZBTB46, YBX1P4, SNF8, NDFIP2, CENPO, ABHD12, SMARCAD1, AC007527.1, TEDC1, AC012414.5, CBX2, IL4I1, TMEM80, ENSG00000225981, ENSG00000260000, PPP2R5CP, ATP6AP2,
SACS, RUBCNL, PTTG1IP, PDE7B, HMGN1P33, ARMC6, AC098614.1, GABPB1, CEP63, SMIM10L2B, LINC01999, CORO6, GATA3, PTPN11, GGH, POLR3B, TMEM98, DHX29, TAF5L, IL1A, TIMM10, GINM1, AL589765.4, AC005392.1, ARID3A,
ESRP2, ELOB, PBX4, IL11, ENSG00000259685, CRADD, MIR5689HG, AC009961.1, EFS, AC099681.2, POT1, AL592295.4, DNA2, RABL3, NLRC5, FBP1, PTGES3L, ENSG00000263063, HTT-AS, PLEKHH2, ETNK1-DT, WDPCP, CCDC198, TSPAN14, AVPI1,
OSCP1, TSPOAP1-AS1, AC009951.5, POLR2J2, AK8, MAPK8IP1, FGF14, LINC02273, PHOSPHO1, CHTF18, THEMIS2, ZNF334, PXDN, ENSG00000258256, ENSG00000255872, IDH1-AS1, NREP, RNU7-54P, FLOT2, LINC01431, COL8A1, SSR1, AC004471.1, ICE2, AL662844.4,
CDC50B, ATP6V1F, ADAMTS17, SLC11A2, WWTR1-AS1, ZFAND5, TRANK1, ENSG00000170919, AC027307.1, VAMP1, PRPF40A, GFOD1, AC011468.3, RHOT2, CENPN, EVPLL, CST7, DPP9, ENSG00000253512, AC118755.2, PKIG, NPAS3, CEP43, RHBDL1, ZBTB22,
MAP3K21, BAG2, DICER1, ENSG00000243193, TENM4, CEP164, MASP1, RPS21-DT, ENSG00000230641, PCNT, AC018695.6, ZNF703, IGF2BP2, ENSG00000257379, SLC2A1, SLC35F1, WWC3, SPX, RABEP1, HAS3, FLNC, RNA5SP283, MEG3, ULBP1, CFB,
TMEM129, D2HGDH, FLRT2-AS1, TMEM14C, ENSG00000254692, LINC00972, ZNF599, PSIP1, ENSG00000267135, SPOUT1, ETS1, AACS, CCL2, CFAP77, FXYD7, WDR45, BRCA1, PTGER4, RN7SL774P, SLC49A3, ENSG00000236420, SLC9A1, RALGAPA2, ECE2, ATOX1,
ENSG00000280603, IFT74-AS1, FAM91A1, FLRT3, GFM1, CALR, ENSG00000238141, ENSG00000256972, ATMIN, SEL1L2, TIGD3, ENSG00000237352, MAMLD1, SCARNA17, SIPA1L1, TTLL4, FAM227B, ENSG00000274874, LINC02377, CZIB, GINS1, EFCAB12, ENSG00000267685, SFXN2, PIK3R4,
UACA, FAM120B, ENSG00000246250, MRPL1, BIRC3, ZNF699, AC026391.1, KLHL7, SERPINB4, CUL1, PNMA8A, LAMTOR5-AS1, MIR1915HG, AF124730.1, LINC02983, SLC25A35, LNCTAM34A, FKBP1B, TUBD1, CENPV, TMEM131, AL163953.1, LINC01121, ENSG00000229388, CCDC39-AS1,
PHLDA1, HNRNPA1, FRAT2, BORA, ZNF569, RPL17P47, LEO1, AC010319.5, LINC03015, C3orf52, AC137936.1, CFAP65, LTBP3, SLC66A1, MIR3142HG, NTRAS, ALG1, TJP2, SPATA6, TG, ENSG00000271959, TMEM68, SLC41A3, FRMPD2, ENSG00000256721,
DCTN1, TGFB1I1, FOXRED1, PAXIP1-DT, SNRPG, ANKRD13C, CDK6-AS1, LOC122455340, ENSG00000251209, AL355490.2, OLFM1, ENSG00000262352, PEX16, AC004231.3, ENSG00000266604, INPP4A, ENSG00000236888, WWTR1, WT1, B3GALT9, SH2D1B, AGPAT4, TMEM230, CLDN4, ENSG00000278004,
AC005632.3, CP, ENSG00000223650, FIGNL1, KLC2, COL9A2, SOCS5, RN7SKP11, ZDHHC22, S100A4, LINC02410, ACOX3, MIR133A1HG, ENSG00000258851, EXO5, OAZ1, TBC1D25, NUDT19, ENSG00000277602, PDCL, AL513542.1, ENSG00000244541, CEP162, MPP2, NYAP1,
RPL7P30, LINC02192, EIF4ENIF1, GORASP1, OR56B1, BLOC1S5-TXNDC5, ZNF547, SLC12A9-AS1, ENSG00000218672, SOX8, AP001453.1, ACTL6A, DIAPH2, PIK3CD, HSPA2-AS1, MESP1, TNPO1, NCOA7-AS1, MZF1, RPS3A, BARHL1, CCL3, MSR1, MIR548XHG, Z97192.1,
AC003087.1, NTF3, NOL7, FASTKD5, TCF19, AC093484.4, ELOA, LINC02274, VNN3P, TTC12, NFKBIE, SPARC, AC073842.1, RASAL2-AS1, AC022364.1, RNA5SP493, ENSG00000235586, HOXA11-AS, TMEM185A, NDUFA3, SNAPIN, MAPRE1, SLC1A7, ENSG00000272869, AC114271.1,
ENSG00000151327, LINC02953, H1-5, LOC101928994, ZC3H12C, PTPRG-AS1, AC008687.3, ADAMTSL5, BCL7C, CUEDC1, KIFAP3, LINC01179, DACT3, ENSG00000282097, ENSG00000267059, HOTAIRM1, LINC03051, AL121790.2, FBXW2, ITPR1-DT, ZNF248, ENSG00000271040, IFT54, LINC01826, AC074327.1,
HDAC7, GFRA2, SNHG11, ANKRD11, GPN1, DPYSL4, RUVBL1, AL596094.1, SURF2, DYNLRB2, LY6G5C, AL133346.1, ENSG00000270413, ALDH16A1, ZNF565, TEX53, RAP2A, THRB, C19orf85, CEP295, PUS7L, LINC00471, RNVU1-14, AC211433.2, TMED4,
ENSG00000279641, ARL14EPL, RTF2, BZW2, ENSG00000258774, CABCOCO1, AC015726.1, SHLD1, FAN1, TNFRSF6B, ATP6V0D1-DT, FRMD6-AS1, TP53TG5, CHD7, ERMARD, ENSG00000199927, ENSG00000262879, RIN1, ZNG1F, ENSG00000279613, ENSG00000227745, ENSG00000279235, BTG2, MZT1, UBASH3B,
CHRNA5, FRAT1, DFFB, INCENP, XRN1, LPXN, UBXN11, AL049629.1, YTHDF3, GLRA3, AC009720.1, ZSCAN29, COL24A1, ENSG00000251967, AKR1A1, AC005696.2, LINC01278, HECTD4, SLC9A6, NACA2, AL136131.3, VRK1, BTNL12P, MAGEH1, MAPT,
SNHG21, ENSG00000247324, PLCG1-AS1, SLC22A5, CDC20, CYP2B6, ZNF233, BARX2, LINC03065, ENSG00000277511, PABPC1, CCDC167, NARS2, AOX1, ARL8BP1, HBE1, MAPK10, URGCP, ENSG00000269680, ESPL1, CDK11B, ZNF439, OR2L13, MTERF4, RNU6-910P,
MAN2B2, WDR25, SP1, HINT2, ADGRE3, AC009055.2, AC108067.1, ENSG00000275198, AC135279.4, LINC01363, RAB31, TIMM10B, CCDC88C, FETUB, SMC3, FBXO7, ABCC12, AC002456.1, APOA5, SNORA57, ANKLE1, ENSG00000262481, ATP1A1-AS1, ENSG00000137843, AC108488.1,
ENSG00000250938, TDRP, EPN3, CTNNBL1, COQ3, PRKCA, ENSG00000256742, PSMG1, SNORA38, FRMD6, ENSG00000132204, CDC5L, ERCC6L2-AS1, AC020765.2, KIRREL3-AS3, AK1, ATXN7L2, DHRS3, NTAN1P3, FGF12, NUSAP1, AP1B1, ENSG00000271938, FCRL1, ENSG00000249738,
ENTREP3, SMIM19, BRD9, PI4K2B, PRSS37, PRXL2B, RAD23A, WASHC3, SYT6, KDM7A, CARHSP1, AC051619.8, ARL4D, POMGNT1, COG5, ENSG00000158747, IL11RA, ZNF561-AS1, ENSG00000226886, LINC02403, SLPI, MIR574, ELL3, RAB13, MMS22L,
ENSG00000268186, CTSL, AL365356.4, ENSG00000228274, CFH, YOD1, THG1L, ORC4, HMGB1P35, AC116025.2, AC020611.2, MOB1A, AC004908.2, PLCD3, SEC63, PIKFYVE, SMASR, MEGF8, KCTD18, TRPC4AP, TTC19, ARF1, ISG20, PRPS2, ZDHHC24,
ENSG00000267110, AC062015.1, SNORA70, ENSG00000271855, RPP25, LOC105370921, RHPN1, AC044849.1, AL121672.3, RAB27A, ZG16, ENSG00000250850, APOBEC3G, RNA5SP128, DNAJB4, SLC39A1, ATP8B2, EIF2B5, SLC44A3-AS1, MRPS26, FIS1, AL357127.1, AC022034.4, ACTN4, PSMD13,
LINC03040, DDX39B, ARID4A, AC022001.2, NMB, WASF3, ZNF624, ENSG00000176912, SCIN, HSPB1, BNIP3L, ENSG00000126861, NRP2, TONSL, ZFTRAF1, SPATS2L, ZCCHC4, ENSG00000259347, AP1M2, DTD2, IKBKB-DT, SMARCA5, HMGCL, ENSG00000215156, SLC30A6,
FBXL6, LINC02202, VAPB, TDRD7, SCARNA13, HSD11B1L, SPATS2, ZNF428, WDR11-DT, RNU7-8P, DCTD, HMGCR, LZTS1-AS1, H2BC6, WFIKKN1, TSPAN10, KLF16, CAMP, TMEM250, LYSMD3, DOCK9, DENND6A, SF3B6, DTD1, AC003682.1,
PER1, PRMT1, COX7B, AC093503.1, ANGPTL4, ENSG00000228293, LOC107985535, TWF2-DT, EEF1A2, LOC107985532, VIM-AS1, RNU7-136P, ENSG00000257512, ACKR3, SNRPF, ENSG00000271474, RBM15, UCP2, AC044839.2, CHORDC1, FNBP1L, GGN, FRS2, NXPE2, ENSG00000279900,
TRPT1, NPDC1, SLX9, HSPA12A, AKAP1-DT, KIF3B, SNAPC2, NUP107, ZNF691-DT, NFYB, CD151, TPST2, SMOC1, SMAD6, KCNAB1, RNU4-2, CD99L2, ENSG00000196295, ENSG00000263627, ENSG00000257896, ARHGAP6, ANXA5, E4F1, RPS20P20, TTC36-AS1,
SATB2, UTP18, SCAT2, C3orf18, C4orf33, RFX3, H2BC3, COMMD7, ICAM1, GAS1, TUFT1, RNU6-1220P, ENSG00000283533, CTBP1, LRP12, HMGN2, AP1M1, NUBP2, CATSPERG, AIFM1, CMTM8, LOC100288416, SERPINB8, RNA5SP429, GNAT2,
WASL-DT, HEG1, ENSG00000230832, PPP1R8, SLFN11, PRDM10-DT, NABP2, CIPC, AL035404.2, RNPS1, DRC10, MEIOC, ARID1B, ENSG00000250253, ZNF710, MC5R, TADA2A, CD58, RPS13, AL592166.1, BCL6, ENSG00000176998, AC009118.2, ENSG00000253257, USP33,
RDH13, RESF1, ELOVL1, FBF1, RPS13P4, AL133304.1, ENSG00000272772, EPOR, KLF10, NUDT14, GARRE1, CSMD3, ZNF502, ZNF528-AS1, ENSG00000196951, PROSER3, TRNP1, ENSG00000259088, ZNF709, ADARB1, ASB2, CCT6B, HP1BP3, SHBG, CA8,
ZNF628, COX19, GOT2, ENSG00000246323, HERC4, TTC6, SULF2, ENSG00000273272, AP002433.1, KCNQ5, BAZ2B-AS1, ZNF33B, RIBC1, DNLZ, NPHP3-ACAD11, ZSWIM3, ACOX2, GABRB3, AC008443.3, RGS17, SNX29, AAMP, ULBP3, UNC5C, NUP54,
AC017116.1, HDHD5-AS1, SERPINH1, PPM1N, ENSG00000269019, RGS16, PRCC, APCDD1, ENSG00000226465, TRIT1, BICC1, NCAPG, ENSG00000255835, SNAPC1, ENSG00000279476, CDAN1, MT-TV, PSMA6, GRAMD1A, AC133552.5, AC087277.2, ZNF594-DT, ACSF2, ENSG00000249650, MAN2C1,
AC012307.1, COMMD3, ENSG00000223475, ENSG00000269945, LRRC7, KLRD1, ENSG00000205579, MYO10, LPAL2, IL18, ACAA2, SEPTIN9-DT, CYRIA, RPS12P9, ENSG00000280744, CDC42BPA, ENSG00000283147, CHILL1, NMRK2, AL109945.1, AP000894.4, FAM171B, ENSG00000256196, AC087289.5, CWC25,
ENSG00000213786, MIR3193, NKAPP1, HS3ST3B1, B4GALT6, F11-AS1, ENSG00000214369, CAVIN3, IFI44, ATP13A4, BNIP1, ENSG00000225328, OIP5-AS1, DNTTIP2, TMEM200B, ENSG00000249514, VWDE, DPM2, SDHC, MBOAT1, AC016027.1, CPEB1, FZD4-DT, SGCB, ASTN2,
ZDHHC12, ATP7B, LOC124906140, KCNIP2-AS1, KRABD5, PRRC2A, HAUS6, AC091564.6, CLEC18B, SGPP2, KHDC4, ENSG00000273571, SLC35H1, PHF7, RPL17-C18orf32, C11orf91, EDC3, NANS, NASP, SLFN5, GFPT1, ATP8B1, NAA16, UBXN6, CDK7,
PARP2, AC005332.4, AC010395.1, CSNK1A1, TRIM8, RNPC3, PPP1R13B-DT, NUF2, CCN2, ENSG00000262420, PRDM15, ENSG00000260430, MIR1224, TRIO, PTPN22, RNF167, METTL18, PSME1, LINC03064, SNHG3, CARNMT1, NR0B1, GSDMA, H2AC21, CERS4,
RPL37A-DT, TENT4A, SLC2A8, TBC1D24, C17orf100, ARL14EP, LRP5L, RIC8B, ERCC3, CNIH3-AS2, GPR39, LINC02899, LOC124900229, ENPP2, ENSG00000264057, CCDC28A-AS1, CIAPIN1, PCMTD1, CEPT1, NEURL2, ENSG00000203546, GCGR, NALCN-AS1, S100A16, ORMDL1,
ZNF615, BBX, PLCG1, ATP2A3, CREG1, ENSG00000213228, SECTM1, ATF3, ENSG00000243440, AC012366.1, ENSG00000204188, PARGP1, ATF5, ZSCAN18, AC011498.1, AP005131.2, NKTR, MIR4257, BAMBI, ENSG00000255786, ADD3, ARHGAP12, LOC101929566, PELP1, LZTS1,
PFDN4, NAT1, PTH1R, GAB2, AC091489.1, APBA1, NR4A2, BLTP1, BCAT1, TRMT1, DENND5A, MFSD11, MANF, MRPL10, SLC6A11, AC006159.2, GABBR2, CGRRF1, LINC02380, CD33, LOC124904795, RCBTB2, ENSG00000255234, SMYD4, HPS1,
SDSL, GEMIN7, HYCC1, ARG2, SAMMSON, ENSG00000251508, ENSG00000279430, ENSG00000267699, RPL7P29, CCNE1, FAM120A, AL354824.1, H2BC17, TMPRSS4, COX7A2L, SRSF3, GPD1L, MIA2, MARVELD2, SNORA31, GNAQ, FAT4, RXYLT1, RP9P, SH3BP4,
DENND1B, RRP15, NUMBL, ENSG00000273047, CCNL2, AC005288.1, STIP1, LOC100420323, HOXA1, CRTC2, MYCNUT, EAPP, NAA35, HIRA, LINC02984, INIP, COLEC11, AL645608.8, ARHGAP21, HELZ, AC090617.3, PTPN21, MCFD2, PFKM, DNAJC22,
SPOCK3, LINC02731, ENSG00000255992, ENSG00000255050, FAM87B, PCYOX1L, EEFSEC, COL25A1, THAP8, ENSG00000261884, ENSG00000259164, ZNF232, TMEM167B, LINC01446, HSD17B2, CPPED1, RNF40, TRMT11, RPL23AP82, CSPP1, AC005906.2, ENSG00000248238, COPS4, AKAP1, B3GALNT1,
RAMP1, AC245041.2, UBP1, TIMCC, DEPP1, PELO-AS1, GNPAT, AC012560.1, ELOVL2, AC078777.1, LOC153910, AC104662.2, IGFBP7, ZBTB20-AS4, VRK3, RNU6-268P, AL359878.1, HHIP, SGSM3, GNB1, INPP5K, ENSG00000263620, SLC51B, TAPT1-AS1, LOC105370103,
TEX264, NRBP2, RNU6-411P, PHKB, ERFE, ZFP57, AC090109.1, BOLA1, AC124067.1, RUNDC3B, PSMA4, ZNF292, JPH4, DNAAF8, ENSG00000228933, ENSG00000262791, ADK, PCDHB3, MTM1, SETX, FERMT3, HEATR5A-DT, RBMS3-AS2, PDS5A, PPIL1,
ZNF814, PDCD6, FAM186A, CASC11, MIIP, UBTD2, ALDH7A1, ATP6V1H, COL19A1, ENSG00000182257, ENSG00000261496, RAB14, ENSG00000272762, MIR6133, TEC, SLC71A2, ENSG00000280537, SDAD1, NDUFB8P1, ETV6, ENSG00000214559, REEP1, MSANTD4, H2AC15, ZNF470,
GPR137C, ENSG00000261832, FCHSD2, BRAT1, LINC00472, NVL, DTX1, FAM149B1, ITGB6, DBNDD1, ENSG00000234703, GAS2, EDEM2, MYDGF, USHBP1, ENSG00000227078, ENSG00000258104, CNRIP1, SLC4A9, SENP3, ZMAT4, ARHGAP9, AARS2, RNU6-501P, CCDC57,
PRDM9, SZRD1, BAHD1, ORAI3, MCF2L2, TPGS1, FITM2, POLR1E, ENSG00000249846, AEBP2, NTF4, RTN4R, AC092112.1, BRD1, REEP2, ENSG00000259068, CLDN3, STK35, CWF19L2, ANKRD26, MIR191, PLD5, MRPL20, ENSG00000228238, RGS14,
ENSG00000275437, RPL34-DT, ELP3, DSCAML1, MRPL14, LOC101928516, SLC39A7, CYMP, AC069209.1, POLDIP2, CYP4B1, LINC01816, DNAH5, GPAM, TFPT, CSF1R, TATDN2, IQGAP2, DLGAP5, BTN3A2, TREM1, FRA10AC1, AC130371.2, KGD4, Z95114.4,
ENSG00000252211, RNU6-1291P, CAPN7, DHX15, SVBP, LIFR-AS1, FOXJ2, SNORD42B, APOH, TMEM51, PELI3, EML3, TBCK, WASHC2FP, LINC02843, AKAP13, OR51F2, OR10J6P, ELAC2, ENSG00000231170, AC060765.1, KIF12, MTCYBP23, ZNF518A, MRPL24,
NFE2L1, DUSP18, PPM1D, PRDM11, PAIP2B, OVOS2P, GPHRB, AL020996.1, EOLA1-DT, SCRIB, EVA1B, AC010542.2, TSLIG3B, RBBP7, SNORA84, ENSG00000263934, SNX11, ENSG00000254027, PIGH, CFL1P1, GSTM4, ZNF516, MIR942, CAT, ASB13,
LRP1, LOC101929718, AP003900.1, ENSG00000244167, YWHAH-AS1, LNX2, BUB1B, FBXO5, NCS1, ENSG00000278736, RNF216, TK1, AC019131.1, FAM193A, SNORD16, AC093152.1, FLJ46284, ATF7-NPFF, AC108134.2, DLEU2, TALDO1, CALM2, ELL2, ENSG00000279886, MALRD1,
PXDC1, HOXA7, SYP, ACTR1B, TIMP2, CHID1, EPC1-AS1, NPPB, ENSG00000234771, ISY1-RAB43, NCF2, STXBP4, RNF34, FAM131A, CRLS1, ZNF830, RYR3, NUDT17, TAF1, CCDC80, PTBP1, NR1H2, AC005759.1, ATP1A1, LRP1-AS,
ITM2C, ACTBL2, COPE, RN7SK, ARHGAP45, ENSG00000280129, DVL1, AP001178.3, PPP1R18, ENSG00000232096, GEMIN5, PRKG1-AS1, CPT1C, HOXA5, NSUN4, AL161669.3, ENSG00000223485, WDTC1, ERBB3, ANKDD1B, USP42, SLC35F6, STAM2, BATF2, RAB11FIP3,
ENSG00000228437, ZNF664, H2AC14, AL121985.1, RN7SL513P, PODXL, BLOC1S3, ENSG00000255465, AP000879.2, HMGB1P11, RASSF10, SCUBE2, PCNX4-DT, PCDH7, ANKRD13A, FBXO34-AS1, LOC124900430, BPNT2, AL138831.2, ENSG00000268266, SLC44A3, ENSG00000279048, SNX25, ARL8B, CDK8,
SMTN, GNPNAT1, ACOX1, HACD3, ENSG00000278013, H1-4, RNASEL, C8orf82, FBN3, RASL11B, MUC6, PALLD, TRIM13, ADCY4, AL583803.1, SRCIN1, LINC01884, ENSG00000270558, AP2S1, POU6F2, SYDE2, ENSG00000260735, TXLNG, WDR70, DPY19L1,
RNU6-277P, FYTTD1, ENSG00000259572, ENSG00000280440, SLC2A9, PLPP6, FZD5, TIAM2, TTC3, ATP2A2, CNOT7, ZBED11, ENSG00000259826, RWDD1, ADAM12, PAFAH1B2, ENSG00000228242, ENSG00000260622, ANGPTL3, ABHD10, GIT1, TMF1, ANKRD13B, GADD45GIP1, DNASE1L2,
MEOX1, PRDM8, KLHL11, SOX7, SREK1, ENSG00000259375, LOC107986163, ANP32A, LINC02870, AQP3, RPS29P26, LINC00547, FOXC1, KRTAP10-4, ZNF485, ENSG00000253227, ZNF587B, BDKRB2, RPLP0, RAD21, MPC1, CHROMR, SMG9, FYCO1, CNGA4,
NEK4, GOT1-DT, PTPN1, PSPH, SLC35E4, AC004832.4, TOMM5, MFGE8, ENSG00000237990, AL589843.1, GLI1, DNAAF10, AC008750.5, TRIM52, ZNF433-AS1, METRN, ENSG00000259843, MECOM, TMSB15B, HOXA2, LY75-CD302, IFNGR2, WDR62, CCDC85B, FAM86C2P,
AL021878.2, IFT74, CADM2, PHF19, MIR4783, B4GALNT1, LINC03235, FAM222A, RPS18P2, GCC2, MBIP, EPM2A, SPSB1, AC010776.2, ENSG00000229299, LINC01251, USP25, DMBT1, RAB17-DT, RNU6-1008P, PKP3, SNAP25-AS1, AC018521.2, SOAT2, TRNAU1AP,
ENSG00000262920, ZNF550, CROCCP2, CCDC184, ENSG00000280717, PTPN23-DT, ADH1C, ENSG00000233529, TRIM27, PDZPH1P, TFIP11, RPS7, ELOVL7, ESRG, TUBA4A, GRIP1, CTBS, PCDHGC3, TSLP, TRIB1, OSGEP, POFUT3, LOC107985792, CDKN1C, RORA,
MIR6775, ENSG00000279815, ENSG00000264148, SLC25A4, AC008805.2, ADAT2, PMS1, ANKAR, FOXC2, TMC5-AS1, AMT, XXYLT1, PDPR2P, SDC4, ENSG00000257065, AC124067.4, ENSG00000248515, AL049780.2, RIC8A, MMRN2, ENSG00000183308, IFIH1, C1orf220, SOD1, NDUFA2,
GATA2, AP5M1, BNIP3P40, MAP3K3, MIR587, THRA, ENSG00000258955, P4HTM, SEC31B, PTGIS, PKNOX1, ENSG00000251011, ENSG00000273331, BLOC1S5, AC091979.2, RHBG, DGAT2, TSTD1, SPATA24, BLZF1, AL034349.1, NRIP3-DT, AC092117.1, LDLRAD4, TRAM1L1,
AC011468.5, ANO1, AARSD1, AC093865.1, PCNX2, NUDT9, ACBD5, AC006026.3, STK17A, SLC9D1, ENSG00000182109, MYL9, RBM38, ENSG00000224418, RNU1-38P, NDUFB4P10, TM2D2, NOVA1-DT, TFE3, SPACA5, SERGEF, SLC35E1, ALDH5A1, CARD6, SEC24D,
PCNX4, ENSG00000234193, MON2, PDGFB, LBX2, ADAM11, FILIP1L, LINC01637, ENSG00000261067, GSG1, ENSG00000246627, ACSBG2, RP1L1, RPS28, SLC35A1, LOC101926907, ENSG00000176124, CHMP5, AC092067.1, CDK5R2, HSDL1, LIN54, CHD3, AC055717.2, PPM1J,
PITPNM3, MNT, ENSG00000265799, GALNT12, ENSG00000214145, CSKMT, FAM171A2, SMIM31, FAM174A, PPIF, VIPR1, STOX2, ZNF765, MGC27382, KLRK1-AS1, NDUFB3, C14orf132, ARHGDIA, AKR1B1, ZNF552, LINC00161, LRRC59, ATP8B3, CENPI, MIR6124,
ALAS1, ENSG00000267150, GSTO2, ENSG00000270332, CRYGS, IFNAR2, FAM47E, BTN2A2, RPLP1P13, CASC9, RNF169, GPBP1, CATSPERT, DACT3-AS1, FAXC, STX8, RPS6KA4, MANSC4, CYTH3, NOP16, HLA-F-AS1, HAPLN1, SEM1, DRD3, SERAC1

Factor: SMAD3 (SMAD family member 3)
